# NONMMUG035928

Organism: Mus musculus
Source: miEAA, NPInter mature

microRNAs (2):
- mmu-miR-1962
- mmu-miR-876-5p
